8505C
Homo sapiens, Harmonizome dataset CCLE Cell Line Gene Expression Profiles

Established from undifferentiated thyroid carcinomas of a 78 year old female patient. (BRENDA Tissue and Enzyme Source Ontology, BTO_0005550)

Set type: cell line
Association: gene-cell line associations by differential expression of gene across cell lines
Measurement: gene expression by microarray

High expression (168):
TMOD3, LOC100505841, EPB41L3, KRTAP4-9, CHRDL1, KRTAP4-7, GPR4, ADARB1, PRKAR2A, RNF169, G3BP1, EFHD2, DIPK2A, NCBP1, RASA2, NLRP10, MMP1, CAVIN2, TEAD1, GKN2, ARHGAP11A, ESM1, SFTA1P, SVEP1, KPNA1,
CD59, IGF2BP2, ANKRD50, LRRFIP2, LHX1, ANLN, CDK17, SEC22C, MYCT1, TGFBR2, POLM, RBMS2, PDPN, AJAP1, ATP13A3, ANXA2P2, NR3C2, LPAR1, CD274, TTLL5, ELK3, GSK3B, TLE4, TLR4, LIN7C,
CORO1C, ITGA6, TRPC4, RP2, LOC100130428, FBXW11, NEK7, SMC4, NAP1L4, CARNMT1, RGS4, RRAS2, SSR3, RBMS3, RBM7, KISS1, SRFBP1, APLN, ZFP91, BDNF, MARCHF4, EBNA1BP2, PAFAH1B2, VWA5A, PLOD2,
RGMB, SFRP1, IPO11, DLG1, KIF23, BDNF-AS, PDCD6IP, LOC729296, CIP2A, BPNT2, DPYD, EDIL3, VMA21, NCEH1, MS4A12, ZC3H14, TUBA1C, E2F7, TBCEL, SYT16, STXBP6, LMNB2, ARL13B, CTSC, CAVIN1,
MBOAT2, CCDC85C, EIF4G2, HIPK3, EXOSC6, DEPDC1, ANKRD30B, SMU1, DUSP1, EDN1, QSOX1, KIF20A, SULT1B1, CENPI, PLAT, POC1A, FBN2, CLSPN, CSNK1G3, PEAR1, MAP4K5, ZFPM2, PICALM, AFAP1L1, CHIC1,
KCNU1, KCNJ2, HBB, CDC20, TRPC6, PSMC3, C5orf24, TGFBR3, SMC2, STIP1, GSDMC, KITLG, APPL1, MIR646HG, SHC3, DUSP7, ZHX3, ADAMTS1, FOXC2, DNAJA1, FKBP1A, PALS1, ERCC6L, PPP2CA, ZSWIM6,
PDCD1LG2, GNG12, DST, TPX2, KRTAP4-8, SIRPG, FAM167A, LOC100506731, PRIM2, FEM1C, ASPH, OSBP2, RAB14, SPOCK1, KIF4A, HRH1, ADRB2, C9orf40

Low expression (316):
CBFB PHAF1 SRD5A2 TACR1 FAM215A RETSAT LCNL1 ADGB TRADD CFAP43 RAG2 KCNG2 GPC2 TRAPPC6A PDCL2 ARMH1 LOC90784 HS1BP3 GCFC2 KIF26B TRAV34 LRRC66 MAPK8IP2 LOC286114 CHST6
BARX1 TAS2R40 BRDT TRIM61 IL22RA1 NAPSB FSCN2 REDIC1 JSRP1 PRRX2 PDIA2 CMYA5 STK32C C20orf144 TTYH1 CYP4F12 ZNF485 TECTA PPP1R3F ZBTB32 ATRAID TEF SLC4A5 OLFML2B SLCO5A1
TYR IL2RA BOD1L2 TRIM42 EGR2 DRC12 OTX1 ST8SIA3 MAPK8IP3 DENND6B ODAD1 SHANK2-AS3 HAVCR2 LOC286370 RGL4 PLVAP TNFSF11 SORBS1 LOC100507642 IL4 KMT5C SLC1A3 KCNH3 RHBDD3 MBLAC1
FEZF2 KLHL10 ZNF672 CYP2C18 KRTCAP2 TSSK6 CACNG1 LEFTY2 PIPOX FNDC4 LOC100506895 C1QTNF1 ANKRD65 TEX55 KCNQ4 SFT2D3 PCP2 FOXO4 PSD POU6F1 AMN GPRC6A PRM2 CR1L ICMT-DT
HOXB5 SLCO4C1 LRRC23 TENM1 BTK TRIM48 SSC4D GATA4 RFPL1S ADAMTS19 HMX1 GSTA3 IPCEF1 EPB41L4A-AS1 UFC1 CYP27A1 PRSS50 CALML6 CFAP47 CALHM5 TFAP2D CXCL17 ADAM1A DRC8 PDE1B
WDR64 LOC100130548 EPS8L1 TBKBP1 SEMA4A CLDN15 SLC30A8 SNHG15 MROH8 BAIAP2L2 ANGPTL1 CCDC121 FADS2 EFCAB12 GCKR SLC29A4 LTAP1 VSIG2 SLC28A1 ZNF660 B4GALT3 CTNNA2 ACHE FGD5 NT5M
ADH1B IQCF2 CDHR2 LINC00540 KAZALD1 FMO5 RGS22 CABP5 CIMIP1 ACOT13 PTPRCAP CALN1 C1orf74 GUSBP5 TNXB PVRIG SLC11A1 SH2D1A PKNOX2 MPPE1 KLHL17 CAMKK1 MRPL53 IDI1 JTB
TLDC2 PTPN4 NKAIN4 SPATC1 ZNF233 IL17B PCSK6 DUOXA2 NKD2 LELP1 ALDH8A1 UNC45B TMEM117 MSTN WIF1 DNAJB8 FBXO15 EPHA3 CYP7B1 CHCHD10 ITIH6 ACTR3B ARG1 PTGER2 PJVK
LOC100505716 NUP210L GPR15 ARHGAP27P1 NAALADL1 NDUFAF7 SSMEM1 CETP PGLYRP2 LINC01554 GARIN5B SRD5A3 NCAN BBOX1 GNB3 MSMO1 CBLIF FAM3B ACTN2 SVOPL FGL2 SLC18A3 CYLC1 SLC2A4 SULT2B1
DHDH KCNA10 RTBDN CACNA1D LBX1 MAJIN ZNF521 MIAT EDDM3A NDUFS2 SLITRK3 TLE3 RFPL2 ACSM5 ARF5 CLDN10 PDLIM3 ATP5ME CLDN6 GRM4 CPT2 SERHL2 BCL9 FAM163A GRIN1
TMEM178A NGEF GBP5 GPM6B TPPP3 FAM209B AQP6 PMFBP1 KCNMB2 MMP11 IMPG2 TRAV13-1 FKBP6 COG2 DUSP26 CPB1 EFNA2 ATF7IP2 MGC16275 GCNT4 IQCN STAMBP SGSM1 STK16 STAB2
CSDC2 ALDOB RANBP3L S1PR2 GPR45 FSTL4 PREX2 SLC19A3 MDH2 SPDYA NOX4 PSPN CEND1 PURG PSMB4 ENTPD3 ABCB8 PEX5L MYO16 CYS1 OCIAD1 MXD4 ODAD4 TIGD5 DUSP16
MMRN2 KCNN1 FBP1 HSD11B1 LOC728743 ARMC12 RFTN2 CARMN FAM110D POLL RD3 MAPT BHLHE22 REG1CP TBX15 PGM5
